GO term: protein targeting to membrane
Species: Bos taurus
Database: Gene Ontology annotations
Description: The process of directing proteins towards a membrane, usually using signals contained within the protein.
Identifier: GO:0006612
Synonyms: protein membrane targeting; protein-membrane targeting
Parent terms: is a protein targeting; is a establishment of protein localization to membrane
Child terms with annotated genes: cotranslational protein targeting to membrane (47); post-translational protein targeting to endoplasmic reticulum membrane (10)
Aspect: biological process
Evidence codes: IBA biological aspect of ancestor; IDA direct assay; IEA electronic annotation; ISS sequence or structural similarity

Genes annotated directly (6):
- ARL6 (ADP ribosylation factor like GTPase 6): involved in, IDA PMID:20603001
- CHM (CHM Rab escort protein): involved in, IBA; IEA
- EXOC4 (exocyst complex component 4): involved in, IEA
- MICALL1 (MICAL like 1): involved in, ISS
- NCF1 (neutrophil cytosolic factor 1): involved in, IEA; ISS
- YIF1B (Yip1 interacting factor homolog B, membrane trafficking protein): involved in, IEA

Genes annotated directly: involved in, IBA (21):
- F1MVC6
- G3X756
- GOLGA7 (golgin A7)
- NACA (nascent polypeptide associated complex subunit alpha)
- RABGGTB (Rab geranylgeranyltransferase subunit beta)
- RTP1 (receptor transporter protein 1)
- RTP2 (receptor transporter protein 2)
- RTP3 (receptor transporter protein 3)
- VPS37B (VPS37B subunit of ESCRT-I)
- VPS37C (VPS37C subunit of ESCRT-I)
- VPS37D (VPS37D subunit of ESCRT-I)
- ZDHHC12 (zinc finger DHHC-type palmitoyltransferase 12)
- ZDHHC14 (zinc finger DHHC-type palmitoyltransferase 14)
- ZDHHC2 (zinc finger DHHC-type palmitoyltransferase 2)
- ZDHHC20 (zinc finger DHHC-type palmitoyltransferase 20)
- ZDHHC21 (zinc finger DHHC-type palmitoyltransferase 21)
- ZDHHC22 (zinc finger DHHC-type palmitoyltransferase 22)
- ZDHHC24 (zinc finger DHHC-type containing 24)
- ZDHHC4 (zinc finger DHHC-type palmitoyltransferase 4)
- ZDHHC6 (zinc finger DHHC-type palmitoyltransferase 6)
- ZDHHC9 (zinc finger DHHC-type palmitoyltransferase 9)

Further genes annotated to more specific terms (54):
BAG6, Bos taurus (cattle) Metazoan signal recognition particle RNA (ENSBTAG00000045781.2), Bos taurus (cattle) Metazoan signal recognition particle RNA (ENSBTAG00000045781.3), Bos taurus (cattle) Metazoan signal recognition particle RNA (ENSBTAG00000045977.2), Bos taurus (cattle) Metazoan signal recognition particle RNA (ENSBTAG00000045977.3), Bos taurus (cattle) Metazoan signal recognition particle RNA (ENSBTAG00000046487.2), Bos taurus (cattle) Metazoan signal recognition particle RNA (ENSBTAG00000046487.3), Bos taurus (cattle) Metazoan signal recognition particle RNA (ENSBTAG00000046622.2), Bos taurus (cattle) Metazoan signal recognition particle RNA (ENSBTAG00000046896.2), Bos taurus (cattle) Metazoan signal recognition particle RNA (ENSBTAG00000046896.3), Bos taurus (cattle) Metazoan signal recognition particle RNA (ENSBTAG00000047006.2), Bos taurus (cattle) Metazoan signal recognition particle RNA (ENSBTAG00000047140.2), Bos taurus (cattle) Metazoan signal recognition particle RNA (ENSBTAG00000047242.2), Bos taurus (cattle) Metazoan signal recognition particle RNA (ENSBTAG00000047359.2), Bos taurus (cattle) Metazoan signal recognition particle RNA (ENSBTAG00000047359.3), Bos taurus (cattle) Metazoan signal recognition particle RNA (ENSBTAG00000047789.2), Bos taurus (cattle) Metazoan signal recognition particle RNA (ENSBTAG00000047947.2, ENSBTAG00000061067.1), Bos taurus (cattle) Metazoan signal recognition particle RNA (ENSBTAG00000048103.2), Bos taurus (cattle) Metazoan signal recognition particle RNA (ENSBTAG00000048103.3), Bos taurus (cattle) Metazoan signal recognition particle RNA (ENSBTAG00000048139.2), Bos taurus (cattle) Metazoan signal recognition particle RNA (ENSBTAG00000048139.3), Bos taurus (cattle) Metazoan signal recognition particle RNA (ENSBTAG00000048346.1), Bos taurus (cattle) Metazoan signal recognition particle RNA (ENSBTAG00000048346.2), Bos taurus (cattle) Metazoan signal recognition particle RNA (ENSBTAG00000049551.1), Bos taurus (cattle) Metazoan signal recognition particle RNA (ENSBTAG00000049551.2),
Bos taurus (cattle) Metazoan signal recognition particle RNA (ENSBTAG00000049700.1), Bos taurus (cattle) Metazoan signal recognition particle RNA (ENSBTAG00000049700.2), Bos taurus (cattle) Metazoan signal recognition particle RNA (ENSBTAG00000057517.1), Bos taurus (cattle) Metazoan signal recognition particle RNA (ENSBTAG00000060715.1), Bos taurus (cattle) Metazoan signal recognition particle RNA (ENSBTAG00000060927.1), Bos taurus (cattle) Metazoan signal recognition particle RNA (ENSBTAG00000065851.1), Bos taurus (cattle) Metazoan signal recognition particle RNA (ENSBTAG00000066315.1), Bos taurus (cattle) Metazoan signal recognition particle RNA (ENSBTAG00000066728.1), CHMP4A, HSPA5, RN7SL1, SEC61A1, SEC61A2, SEC61G, SEC62, SEC63, SGTA, SGTB, SRP14, SRP19, SRP54, SRP68, SRP72, SRP9, SRPRA,
SSR3, TRAM1, TRAM1L1, TRAM2
